Disease: Arsenic Poisoning
Species: Homo sapiens
Database: DisGeNET, curated associations
UMLS: C0311375
Class: Injury or Poisoning

Associated genes (62):
- AQP9 (aquaporin 9): score 0.30; CTD; 1 papers
- CD44 (CD44 molecule (IN blood group)): score 0.30; CTD; 1 papers
- CRP (C-reactive protein): score 0.30; CTD; 1 papers
- ERCC1 (ERCC excision repair 1, endonuclease non-catalytic subunit): score 0.30; CTD; 1 papers
- ERCC3 (ERCC excision repair 3, TFIIH core complex helicase subunit): score 0.30; CTD; 1 papers
- ERCC4 (ERCC excision repair 4, endonuclease catalytic subunit): score 0.30; CTD; 1 papers
- GOLGA4 (golgin A4): score 0.30; CTD; 1 papers
- CXCL2 (C-X-C motif chemokine ligand 2): score 0.30; CTD; 1 papers
- CXCL3 (C-X-C motif chemokine ligand 3): score 0.30; CTD; 1 papers
- HSPA1B (heat shock protein family A (Hsp70) member 1B): score 0.30; CTD; 1 papers
- ID2 (inhibitor of DNA binding 2): score 0.30; CTD; 1 papers
- IL1A (interleukin 1 alpha): score 0.30; CTD; 1 papers
- IL1B (interleukin 1 beta): score 0.30; CTD; 1 papers
- IL1RN (interleukin 1 receptor antagonist): score 0.30; CTD; 1 papers
- INPP5A (inositol polyphosphate-5-phosphatase A): score 0.30; CTD; 1 papers
- KCNJ2 (potassium inwardly rectifying channel subfamily J member 2): score 0.30; CTD; 1 papers
- KRT10 (keratin 10): score 0.30; CTD; 1 papers
- MT1A (metallothionein 1A): score 0.30; CTD; 1 papers
- MTHFR (methylenetetrahydrofolate reductase): score 0.30; CTD; 1 papers
- GADD45B (growth arrest and DNA damage inducible beta): score 0.30; CTD; 1 papers
- NDUFB8 (NADH:ubiquinone oxidoreductase subunit B8): score 0.30; CTD; 1 papers
- PNP (purine nucleoside phosphorylase): score 0.30; CTD; 1 papers
- NR4A2 (nuclear receptor subfamily 4 group A member 2): score 0.30; CTD; 1 papers
- PDE4B (phosphodiesterase 4B): score 0.30; CTD; 1 papers
- PFKFB3 (6-phosphofructo-2-kinase/fructose-2,6-biphosphatase 3): score 0.30; CTD; 1 papers
- PTX3 (pentraxin 3): score 0.30; CTD; 1 papers
- RFX3 (regulatory factor X3): score 0.30; CTD; 1 papers
- RGS1 (regulator of G protein signaling 1): score 0.30; CTD; 1 papers
- ATXN7 (ataxin 7): score 0.30; CTD; 1 papers
- CCL4 (C-C motif chemokine ligand 4): score 0.30; CTD; 1 papers
- CCL20 (C-C motif chemokine ligand 20): score 0.30; CTD; 1 papers
- SFPQ (splicing factor proline and glutamine rich): score 0.30; CTD; 1 papers
- SKIL (SKI like proto-oncogene): score 0.30; CTD; 1 papers
- SOD2 (superoxide dismutase 2): score 0.30; CTD; 1 papers
- SRP68 (signal recognition particle 68): score 0.30; CTD; 1 papers
- SSBP1 (single stranded DNA binding protein 1): score 0.30; CTD; 1 papers
- TRAPPC10 (trafficking protein particle complex subunit 10): score 0.30; CTD; 1 papers
- TNF (tumor necrosis factor): score 0.30; CTD; 1 papers
- TNFAIP6 (TNF alpha induced protein 6): score 0.30; CTD; 1 papers
- TP53 (tumor protein p53): score 0.30; CTD; 2 papers
- UBE2E1 (ubiquitin conjugating enzyme E2 E1): score 0.30; CTD; 1 papers
- PIAS1 (protein inhibitor of activated STAT 1): score 0.30; CTD; 1 papers
- USO1 (USO1 vesicle transport factor): score 0.30; CTD; 1 papers
- IER3 (immediate early response 3): score 0.30; CTD; 1 papers
- USP13 (ubiquitin specific peptidase 13): score 0.30; CTD; 1 papers
- CCRL2 (C-C motif chemokine receptor like 2): score 0.30; CTD; 1 papers
- CD83 (CD83 molecule): score 0.30; CTD; 1 papers
- MINPP1 (multiple inositol-polyphosphate phosphatase 1): score 0.30; CTD; 1 papers
- AKAP9 (A-kinase anchoring protein 9): score 0.30; CTD; 1 papers
- ZNF267 (zinc finger protein 267): score 0.30; CTD; 1 papers
- N4BP2L2 (NEDD4 binding protein 2 like 2): score 0.30; CTD; 1 papers
- RUFY3 (RUN and FYVE domain containing 3): score 0.30; CTD; 1 papers
- TNIK (TRAF2 and NCK interacting kinase): score 0.30; CTD; 1 papers
- TRA2A (transformer 2 alpha homolog): score 0.30; CTD; 1 papers
- SOX18 (SRY-box transcription factor 18): score 0.30; CTD; 1 papers
- ZFAND6 (zinc finger AN1-type containing 6): score 0.30; CTD; 1 papers
- ZNF331 (zinc finger protein 331): score 0.30; CTD; 1 papers
- PELI1 (pellino E3 ubiquitin protein ligase 1): score 0.30; CTD; 1 papers
- AS3MT (arsenite methyltransferase): score 0.30; CTD; 2 papers
- TAF1D (TATA-box binding protein associated factor, RNA polymerase I subunit D): score 0.30; CTD; 1 papers
- MIR145 (microRNA 145): score 0.30; CTD; 1 papers
- CCL3L3 (C-C motif chemokine ligand 3 like 3): score 0.30; CTD; 1 papers
